# medial fin development

Organism: Danio rerio
Source: Gene Ontology annotations
Aspect: biological process
Evidence codes: IMP mutant phenotype

The process whose specific outcome is the progression of a medial fin over time, from its formation to the mature structure.

Genes annotated directly (2):
- fndc3a (fibronectin type III domain containing 3A): acts upstream of or within, IMP PMID:31527654
- gja1b (gap junction protein alpha 1b): acts upstream of or within, IMP PMID:28835471

Further genes annotated to more specific terms (18):
acvr1l, and1, cdh2, chrd, col9a1c, dlx5a, dlx6a, fbln1, gdf5, hmcn2, lama5, lef1, megf6a, megf6b, shha, smo, smyd2a, tll1

Identifier: GO:0033338
Synonyms: median fin development
Parent terms: is a fin development
Child terms with annotated genes: caudal fin development (11); dorsal fin development (1); medial fin morphogenesis (16)
